uridine transmembrane transporter activity
Escherichia coli K-12, Gene Ontology annotations

Enables the transfer of uridine, uracil riboside, from one side of a membrane to the other.

Identifier: GO:0015213
Parent terms: is a pyrimidine nucleoside transmembrane transporter activity
Aspect: molecular function
Evidence codes: IBA biological aspect of ancestor; IDA direct assay; IMP mutant phenotype

Genes annotated directly (4):
- nupG (nucleoside:H(+) symporter NupG): enables, IDA PMID:15513740; IMP PMID:374403; IBA
- xapB (xanthosine:H(+) symporter XapB): enables, IBA
- yegT (putative transporter YegT): enables, IBA
- nupC (nucleoside:H(+) symporter NupC): enables, IMP PMID:374403; IBA
